Set: abnormal lung lobation
Species: Homo sapiens
Database: Harmonizome dataset HPO Gene-Disease Associations
Description: Defects in the formation of pulmonary lobules. (Human Phenotype Ontology, HP_0002101)
Link: http://compbio.charite.de/hpoweb/showterm?id=HP:0002101
Set type: phenotype
Association: gene-phenotype associations by mapping disease genes to disease phenotypes
Measurement: association by data aggregation

Genes (18):
HYLS1, LBR, FOXF1, FREM2, FRAS1, WT1, EMG1, BUB1, WNT3, RARB, CEP57, BUB1B, GLI3, GRIP1, BUB3, STRA6, GDF1, DHCR7
